# sterol response element binding

Organism: Mus musculus
Source: Gene Ontology annotations
Aspect: molecular function
Evidence codes: IEA electronic annotation; ISO sequence orthology; ISS sequence or structural similarity

Binding to a sterol response element (SRE), a nonpalindromic sequence found in the promoters of genes involved in lipid metabolism.

Genes annotated directly (3):
- Nr1h3 (nuclear receptor subfamily 1, group H, member 3): enables, IEA; ISO
- Smad3 (SMAD family member 3): enables, IEA; ISO
- Srebf1 (sterol regulatory element binding transcription factor 1): enables, IEA; ISO; ISS PMID:16407292

Identifier: GO:0032810
Synonyms: SRE binding
Parent terms: is a RNA polymerase II cis-regulatory region sequence-specific DNA binding
